Transcription factor: SP4 (Sp4 transcription factor)
Species: Homo sapiens
Database: ChEA3 tissue library, other lower GI
Content: genes co-expressed with the factor in samples of this tissue

Co-expressed genes (300):
ZNF644, MIB1, ZNF678, G2E3, SMARCAD1, PPIP5K2, ZNF148, PTBP2, CEP85L, DCP2, CHML, ZNF354C, HACE1, NEDD1, PTAR1, UBA6, RIF1, REST, HECTD2, MATR3, PTPN4, ZNF780B, CASD1, SENP6, BCLAF1,
ASF1A, USP37, TOGARAM1, RBM26, PCNX4, TRIM23, RBL1, LNPEP, DZIP3, ZBTB41, ZBTB44, SUV39H2, TRIM33, CCNT1, OSBPL8, RC3H1, SP3, ZNF510, TBL1XR1, ZGRF1, GPR180, ZNF484, SMAD4, ZMYM1, CPSF6,
ATF7IP, NHLRC2, ZNF441, IPO11, WDR36, ZBTB37, HFM1, ZNF638, FANCM, SAMTOR, ALG10B, CHD1, SNX13, FIGNL1, SMAD5, SMC6, XPO4, UBE3A, ZNF254, TMEM106B, XPO1, SCAF11, ZNF260, CENPI, VMA21,
RNGTT, RO60, RICTOR, ZMYM2, FUBP1, USP33, RLIM, ZFP1, STAG2, KLHL7, TASOR, GPBP1, TAS2R14, HAUS6, DNA2, PHIP, ZNF709, RLF, ZNF594, SMARCA5, ZNF624, EFCAB7, NAA25, BRWD1, ZNF184,
MED13, ZNF17, G3BP1, NUP58, APPL1, LTN1, PYGO1, MANEA, AQR, INTS2, MIS18BP1, ZDHHC17, FRS2, PCM1, TOPBP1, ATF2, MTX3, ZBTB11, ZNF207, RNF138, MARCHF7, ZNF420, ZNF107, CLOCK, MRPL42,
RBM27, ZNF227, ATP11C, ZDHHC21, PIK3CA, ZNF24, ZNF300, GEN1, ACAP2, DCAF16, BRWD3, LATS1, RCBTB2, EPC2, ZNF680, LIN54, ZNF84, TAS2R31, MAP4K3, ZZZ3, KLHL28, CAND1, PIAS2, ZFAND4, ZYG11B,
PHC3, DNAJB14, RFX3, ZNF92, TMTC3, CHIC1, SPAST, MPHOSPH9, INTS6L, ZBTB33, MRE11, ZFYVE16, SMIM13, POT1, ZNF518B, ETAA1, AKAP11, ICE2, TAS2R20, GNPDA2, ZFP30, BRAF, CNOT7, CCDC88A, TAS2R19,
NUP54, AGTPBP1, TIA1, ZNF12, TOP2B, ZFP28, PPAT, ZNF112, ARL5B, ZNF736, N4BP2L2, PUS7L, GMPS, KTN1, HCFC2, DCUN1D1, KLHL11, FBXO3, PDE7A, DCLRE1A, PGAP1, NPAT, LEMD3, AC073052.1, LIN9,
POU2F1, HLTF, ZNF181, CEP120, ATRX, ZFX, LRRC40, SLC25A40, LRP6, ZNF451, MRPS30, OR11A1, TMEM184C, VPS54, TNPO1, DNM1L, NSD3, SLC39A10, TMED8, AEBP2, MSH2, PRDM5, SNX14, APLF, ZFP62,
KANSL1L, CARF, MSL2, RASA2, PAPOLG, N4BP2, PHF6, ACVR2B, MLH3, SPRED1, ZNF627, MAP3K2, RBAK, KLHL15, RB1CC1, ZNF43, TENT2, SOCS4, RUFY2, CCDC14, ARL5A, PIK3C3, WDHD1, RP11-536C10.3, FBXO30,
ZNF286A, ZNF776, EPM2AIP1, ZNF654, ATP7A, USP45, MALT1, FBXL4, ELMOD2, PDS5A, RANBP2, PIGN, SMCHD1, GTF3C3, PPP1R12A, MEX3C, ZNF721, TAF2, RBBP9, YOD1, KATNAL1, ZNF180, MINDY3, ZNF772, PIK3C2A,
FZD3, DIS3, QSER1, NUFIP2, DMTF1, MORC3, PPM1L, ZNF146, CACUL1, ITCH, MAP3K7, ATAD2B, CAPN7, CHM, MARCHF1, EIF4E, THOC1, SCFD1, E2F5, PDIK1L, PRKD3, INPP5F, GULP1, RCHY1, SKIC3
